mitotic spindle organization
Schizosaccharomyces pombe, Gene Ontology annotations

A process that is carried out at the cellular level which results in the assembly, arrangement of constituent parts, or disassembly of the microtubule spindle during a mitotic cell cycle.

Identifier: GO:0007052
Synonyms: mitotic spindle organisation; spindle organization and biogenesis during mitosis
Parent terms: is a spindle organization; is a microtubule cytoskeleton organization involved in mitosis
Child terms with annotated genes: mitotic spindle elongation (15); mitotic spindle disassembly (1); mitotic spindle formation (spindle phase one) (9); mitotic spindle elongation (spindle phase three) (3); mitotic spindle assembly (19)
Aspect: biological process
Evidence codes: EXP inferred from experiment; IBA biological aspect of ancestor; IEA electronic annotation; IMP mutant phenotype

Genes annotated directly (10):
- klp6 (kinesin-8 family plus-end directed microtubule motor Klp6): involved in, IMP PMID:18799626
- ppc89 (protein Ppc89): involved in, EXP PMID:16775007; IBA
- gtb1 (gamma-tubulin): involved in, IMP PMID:10749926; IBA
- dhc1 (dynein heavy chain, minus-end directed microtubule motor Dhc1): involved in, EXP PMID:34951983; IBA
- pkl1 (kinesin-14 family minus-end directed microtubule motor Pkl1): involved in, EXP PMID:34951983
- nda3 (beta-1 tubulin): involved in, IEA
- csi2 (protein Csi2): involved in, IMP PMID:25253718
- atb2 (tubulin alpha 2): involved in, IMP PMID:16394105; EXP PMID:34951983
- klp5 (kinesin-8 family plus-end directed microtubule motor Klp5): involved in, IMP PMID:18799626
- klp2 (kinesin-14 family minus-end directed microtubule motor Klp2): involved in, EXP PMID:34951983

Genes annotated directly: involved in, IBA (7):
nuf2, ypa1, dis1, ark1, alp14, plo1, ypa2

Further genes annotated to more specific terms (14):
- msd1 (microtubule-anchoring factor Msd1)
- dam1 (DASH complex subunit Dam1)
- cut7 (kinesin-5 family plus-end directed microtubule motor, bimC subfamily Cut7)
- klp9 (kinesin-6 family microtubule motor protein Klp9)
- alp6 (gamma tubulin complex GCP3 subunit Alp6)
- mzt1 (putative mitotic spindle organizing protein Mzt1)
- cdc48 (AAA family ATPase CDC48)
- cam1 (calmodulin)
- alp4 (gamma tubulin complex GCP2 subunit Alp4)
- wdr8 (WD repeat-containing protein)
- peg1 (CLASP family microtubule-associated protein)
- pcp1 (gamma tubulin complex linker, pericentrin/kendrin Pcp1)
- ase1 (antiparallel microtubule cross-linking factor Ase1)
- alp7 (kinetochore-associated protein Alp7)
